Factor: brk (brinker)
Species: Drosophila melanogaster
Database: ChIP-Atlas target genes
Method: ChIP-seq peaks within 1 kb of the transcription start site, averaged over public experiments; at most 1,000 genes are listed

Genes ranked by mean peak score (139):
- ORY (Occludin-Related Y)
- l(3)73Ah (lethal (3) 73Ah)
- CG32163 (uncharacterized protein)
- D19A (D19A)
- CG7386 (uncharacterized protein)
- CG7518 (uncharacterized protein)
- CG44194 (uncharacterized protein)
- CG17327 (uncharacterized protein)
- zf30C (zinc finger protein 30C)
- tral (trailer hitch)
- sti (sticky)
- CG10492 (uncharacterized protein)
- nej (nejire)
- Naus (Nausicaa)
- D19B (D19B)
- CG43293 (uncharacterized protein)
- Moe (Moesin)
- mld (molting defective)
- ClpX (Caseinolytic protease chaperone subunit)
- wit (wishful thinking)
- CG14448 (uncharacterized protein)
- cg (combgap)
- mRpS16 (mitochondrial ribosomal protein S16)
- drm (drumstick)
- Polr2H (RNA polymerase II, I and III subunit H)
- CG11247 (uncharacterized protein)
- Sox14 (Sox box protein 14)
- mrt (martik)
- Ptx1 (Ptx1)
- L (Lobe)
- Pino (Pinocchio)
- His4:CG33909 (histone H4)
- His4:CG33905 (histone H4)
- His4:CG33903 (histone H4)
- His4:CG33901 (histone H4)
- His4:CG33889 (histone H4)
- His4:CG33887 (histone H4)
- His4:CG33885 (histone H4)
- His4:CG33883 (histone H4)
- His4:CG31611 (histone H4)
- His3:CG33866 (histone H3)
- His3:CG33863 (histone H3)
- His3:CG33860 (histone H3)
- His3:CG33857 (histone H3)
- His3:CG33854 (histone H3)
- His3:CG33851 (histone H3)
- His3:CG33848 (histone H3)
- His3:CG33845 (histone H3)
- His3:CG33842 (histone H3)
- His3:CG33839 (histone H3)
- His3:CG33836 (histone H3)
- His3:CG33833 (histone H3)
- His3:CG33815 (histone H3)
- His3:CG33812 (histone H3)
- His3:CG33809 (histone H3)
- His3:CG33806 (histone H3)
- His3:CG33803 (histone H3)
- His3:CG31613 (histone H3)
- Ppa (Partner of paired)
- Muc26B (Mucin 26B)
- CG8036 (uncharacterized protein)
- skd (skuld)
- bowl (brother of odd with entrails limited)
- Dad (Daughters against dpp)
- Debcl (Death executioner Bcl-2)
- TER94 (Transitional endoplasmic reticulum 94)
- gro (groucho)
- lbe (ladybird early)
- His4:CG33869 (histone H4)
- l(3)psg2 (lethal (3) persistent salivary gland 2)
- nero (nero)
- Gsc (Goosecoid)
- CG1910 (uncharacterized protein)
- lolal (lola like)
- conv (convoluted)
- Sps1 (Selenophosphate synthetase 1)
- CG10914 (uncharacterized protein)
- rumi (rumi)
- beat-IIa (beaten path IIa)
- Usp12-46 (Ubiquitin-specific protease 12/46)
- Rab11 (Rab11)
- Myd88 (Myd88)
- CG7029 (uncharacterized protein)
- CG42724 (uncharacterized protein)
- CG10286 (uncharacterized protein)
- COX7AL2 (Cytochrome c oxidase subunit 7A-like 2)
- trh (trachealess)
- btsz (bitesize)
- vimar (visceral mesodermal armadillo-repeats)
- Nup153 (Nucleoporin 153kD)
- Cdc42 (Cell division cycle 42)
- CG9784 (uncharacterized protein)
- CG30156 (uncharacterized protein)
- CG17002 (uncharacterized protein)
- His1:CG33813 (histone H1)
- His1:CG31617 (histone H1)
- vg (vestigial)
- pnt (pointed)
- magu (magu)
- jing (jing)
- His3:CG33830 (histone H3)
- His3:CG33827 (histone H3)
- His3:CG33824 (histone H3)
- His3:CG33821 (histone H3)
- His3:CG33818 (histone H3)
- His2B:CG33904 (histone H2B)
- His2B:CG33898 (histone H2B)
- His2B:CG33896 (histone H2B)
- His2B:CG33894 (histone H2B)
- His2B:CG33892 (histone H2B)
- His2B:CG33890 (histone H2B)
- His2B:CG33868 (histone H2B)
- CG9896 (uncharacterized protein)
- B4 (B4)
- RpS17 (Ribosomal protein S17)
- MTF-1 (Metal response element-binding Transcription Factor-1)
- Gdi (GDP dissociation inhibitor)
- CG33298 (uncharacterized protein)
- ato (atonal)
- CG32532 (uncharacterized protein)
- Vha16-1 (Vacuolar H[+] ATPase 16kD subunit 1)
- mid (midline)
- unc-4 (unc-4)
- CG32812 (uncharacterized protein)
- fsd (fates-shifted)
- Pex13 (Peroxin 13)
- Ufd1 (Ubiquitin fusion-degradation 1-like)
- NaPi-III (Na[+]-dependent inorganic phosphate cotransporter type III)
- tey (teyrha-meyrha)
- CG6638 (uncharacterized protein)
- CG43078 (uncharacterized protein)
- PolQ (DNA polymerase theta)
- D (Dichaete)
- cbt (cabut)
- GstS1 (Glutathione S transferase S1)
- l(3)L1231 (lethal (3) L1231)
- CG3505 (uncharacterized protein)
- Mekk1 (Mekk1)
- w (white)
